# synaptic signaling via neuropeptide

Organism: Canis lupus familiaris
Source: Gene Ontology annotations
Aspect: biological process
Evidence codes: IBA biological aspect of ancestor; IEA electronic annotation

Cell-cell signaling to or from a synapse, mediated by a peptide.

Genes annotated directly (1):
- VGF (VGF nerve growth factor inducible): involved in, IBA

Genes annotated directly: involved in, IEA (4):
- GRID1 (glutamate ionotropic receptor delta type subunit 1)
- GRID2 (glutamate ionotropic receptor delta type subunit 2)
- GRM1 (glutamate metabotropic receptor 1)
- NPY5R (neuropeptide Y receptor Y5)

Further genes annotated to more specific terms (1):
- NTRK2 (neurotrophic receptor tyrosine kinase 2)

Identifier: GO:0099538
Parent terms: is a synaptic signaling
Child terms with annotated genes: trans-synaptic signaling by neuropeptide (1)
